threonine deaminase activity
Caenorhabditis elegans, Gene Ontology annotations

Catalysis of the reaction: L-threonine = 2-oxobutanoate + NH4.

Identifier: GO:0004794
Synonyms: L-threonine ammonia-lyase (2-oxobutanoate-forming); L-threonine ammonia-lyase activity; L-threonine deaminase activity; L-threonine dehydratase activity; threonine dehydrase activity
Parent terms: is a ammonia-lyase activity
Aspect: molecular function
Evidence codes: IBA biological aspect of ancestor; IEA electronic annotation

Genes annotated directly (2):
- srdh-1 (L-serine deaminase): enables, IEA; IBA
- Y51H7C.9 (Serine racemase): enables, IBA
